Organism: Homo sapiens
Source: Harmonizome dataset PFOCR Pathway Figure Associations 2024
Set type: pathway
Association: protein-pathway associations extracted from figures in published literature
Measurement: association by literature curation

Genes (61):
APC, CAMK2A, CAMK2B, CAMK2G, CCND1, CCND2, CER1, CSNK1A1L, CSNK2A1, CSNK2B, CTBP1, CTBP2, CTNNB1, CXXC4, DAAM2, DKK1, DKK2, DKK4, DVL1, DVL2, DVL3, FOSL1, FRAT2, GPC4, INVS,
JUN, LEF1, MAP3K7, MYC, NFATC1, NFATC2, NFATC3, NKD1, NKD2, NLK, NOTUM, PLAU, PLCB1, PLCB2, PLCB3, PLCB4, PORCN, PPP3CA, PPP3CC, PPP3R1, PPP3R2, PRKCA, PRKCB, RHOA, ROCK2,
ROR2, RYK, SENP2, SFRP2, SFRP4, SOST, SOX17, TCF7, TCF7L1, TCF7L2, WIF1

Gene set: PMC10253150__F6
Wnt signaling pathway, including the canonical pathway, the pathway associated with cell polarity determination (Wnt/PCP), and an increase in intracellular Ca2+ (Wnt/Ca2+), whose genes were significantly regulated in the ZG zone (Pathway Figure Optical Character Recognition, )
Study: PMC10253150
Link: https://pfocr.wikipathways.org/figures/PMC10253150__F6.html
